Organism: Mus musculus
Source: Mouse Genome Informatics, Mammalian Phenotype annotations of single-gene genotypes

Genes whose perturbation gives this phenotype (3):
- Atox1 (antioxidant 1 copper chaperone): Atox1<Gt(IRESBetageo)3Pgr>/Atox1<Gt(IRESBetageo)3Pgr> PMID:11391006
- Atp7a (ATPase, copper transporting, alpha polypeptide): Atp7a<Mo-br>/Y PMID:4858102; Atp7a<Mo-brJ>/Y PMID:8640230; Atp7a<Mo-ms>/Y PMID:20831904; 4 more
- Atp7b (ATPase, copper transporting, beta polypeptide): Atp7b<tx>/Atp7b<tx> PMID:6863890

Phenotype: decreased liver copper level
a reduced amount of copper in the liver tissue compared to controls
Identifier: MP:0003067
Synonyms: decreased hepatic copper content; reduced hepatic copper content; reduced liver copper level
Parent terms: is a abnormal liver copper level; is a decreased copper level
